Relations of Homo sapiens OR4A15 in curated interaction databases, through Pathway Commons

OR4A15 interacts with OR4D2 (BioGRID) [PMID 33961781].